Organism: Xenopus tropicalis
Source: Gene Ontology annotations
Aspect: molecular function
Evidence codes: IBA biological aspect of ancestor; IEA electronic annotation

Genes annotated directly (5):
- azin1 (antizyme inhibitor 1): enables, IBA
- azin2 (antizyme inhibitor 2): enables, IEA; IBA
- LOC100498433: enables, IBA
- LOC100498594: enables, IBA
- odc1: enables, IEA; IBA

GO term: ornithine decarboxylase activity
Catalysis of the reaction: L-ornithine + H+ = CO2 + putrescine.
Identifier: GO:0004586
Parent terms: is a carboxy-lyase activity
